abdominal 3 ventral multidendritic neuron v'td1
Drosophila melanogaster, Alliance of Genome Resources curated wild-type expression

Any larval abdominal ventral multidendritic neuron v'td1 (FBbt:00002573) that has its soma located in some larval abdominal segment 3 (FBbt:00001750).

Identifier: FBbt:00002576
Parent terms: is a larval abdominal 3 neuron; is a larval abdominal ventral multidendritic neuron v'td1

Genes expressed here (2):
- Ir76b (Ionotropic receptor 76b): (third instar larval stage, in situ reporter) PMID:29367405
- pdm3 (pou domain motif 3): (third instar larval stage, immunohistochemistry) PMID:29367405; (third instar larval stage, in situ reporter) PMID:29367405
